Organism: Homo sapiens
Source: Harmonizome dataset Heiser et al., PNAS, 2011 Cell Line Gene Expression Profiles (part 2 of 2)
Set type: cell line
Association: gene-cell line associations by differential expression of gene across cell lines
Measurement: gene expression by microarray

Low expression, continued:
RFPL3S, TMEM25, GLI2, FGFR3, PTPRS, TSPOAP1, CHRND, PURB, ATP13A5, OGDHL, LTB4R2, LILRB4, SLC31A1, IGLV3-12, AMIGO1, CA3, PPP1R3E, OR7D2, WFS1, PRDM6, PRAMEF14, SDHC, CXCL11, SOX12, HSFY1,
KRT38, RSPH1, HSPB7, VPS8, IDI2, PCDH11Y, RFESD, LCE2C, TRGV3, LBX1, TMPRSS7, MYO7B, ATP6V1F, RP1L1, GLO1, QRFP, ALDH4A1, CASKIN2, ATPAF1, TMEM183A, RSPO4, ARL13A, ASCL1, TTTY6B, MOBP,
FAM43B, MMD2, PSMC2, TPMT, DEFB114, SRPRB, OR1K1, CTAG2, SLC34A2, NRXN1, CACNB4, TMEM89, NEU4, FGF7, CD37, COL27A1, MGA, AXIN2, DAB1, MYH14, GALNTL5, AGT, CHCHD1, GLDC, ARHGEF19,
MRPL13, HMX2, FCN1, RHOXF2B, CNMD, NFATC1, PLAC9, BCAS4, GAGE1, OR2W5, TOR2A, PAX2, DPPA3, ZNF696, GHRL, RDM1, ADGRD1, PRR7, MUC19, OR9G1, MIA3, SORCS1, TEX28, NOL9, SCGB2A1,
C8G, MYH2, HOXD3, ESR2, SPIN3, NLRP11, ARTN, CYP4A22, MDH1B, MRPL24, TIPRL, IGLV7-46, LARGE2, DAP3, MAGED4B, ADRM1, CACNG8, IQSEC3, DPY19L3, CHCHD2, OR10P1, MUC3A, PRLHR, ZNF775, ADAMTS17,
ABCC5, TRIM48, ITGA7, SLC22A17, FOXE1, DMRTA2, NCF1, TRDN, CD6, ARX, HEY2, TRPV5, CD40, PNMA6A, KCNC3, EPO, SLC49A3, RFNG, TMEM86B, UMODL1, MOGAT2, TSSK1B, TREML4, ZNF648, PCK1,
SYNPO2, PAG1, ACVRL1, WNT9B, RET, NXF2, OR5C1, HOXB13, KCNH2, TDH, OR4C45, RGR, CDKN2B, FSCN2, ZNF566, ZNF391, PIK3AP1, FBXL18, CILP, EFS, OTUD3, TMEM70, QRICH2, HSPA9, HOXC5,
OR3A1, PCLO, OR1D2, GIN1, ZKSCAN5, NANOG, UMPS, UBAP2L, TXN2, OXCT2, DGCR6L, MLXIPL, ZBTB46, IGLV1-51, CCL3L1, HSD17B10, TMEM132C, ZMAT5, MPHOSPH10, HBE1, GPR157, KMT5C, SYT10, RGL3, DDOST,
IFT70A, KIF12, PSPH, MFAP4, CCDC28B, YTHDF1, KCNG1, SYT13, ENAH, OR1E1, ADAD2, RASGEF1A, XAGE1B, CCDC88C, NR1I3, SSR2, TCHHL1, PPFIA4, CACYBP, COG2, KRTAP19-5, TTC28, CDRT15, SALL2, BMPER,
KCNH3, ATAD3C, DGCR6, RSPO2, KRTAP5-2, PEX10, ZNF157, ZNF107, OR2T8, SAMD14, KLK1, TTYH1, KRT42P, IGSF5, RHD, MRGPRG, RNASE3, HAT1, DEFB129, MYEF2, FAM3B, SLC43A1, KRTAP5-1, NSUN4, ZNF569,
ICMT, PRR18, REEP6, OR7E5P, KLHL11, EP400P1, TPSD1, CBFA2T3, CAMK2N2, PLA2G4C, NOC2L, ZNF396, TRIM49, RAE1, TNNT3, OR2M2, TRARG1, OR6C74, EGFL7, DAND5, CLEC2A, S100PBP, TMEM163, SLC6A7, SEC14L5,
ISOC1, TPPP, ARMCX2, KRT31, RORB, SGF29, COL14A1, IGKV2-24, AARS2, NR2E1, SSX6P, DPEP2, CRY2, DAZ2, ANKS6, WDR88, MKX, PTPRT, NPBWR1, NR1D1, TNFRSF13B, AFF2, SOX13, HTN1, ERO1B,
ZNF679, SCML2, CRIP2, FTCD, FXYD4, GPC3, CD3D, OPN1MW, PCSK1N, LUC7L2, PTF1A, CYP3A4, ZIC4, NISCH, MUS81, KISS1R, BNC2, MAPK8IP2, ZNF79, PRPH, INSM1, CARD9, MRPS11, STX6, KRT37,
ITGAX, DLX3, FBXO43, CLCN6, NUDT18, ARSL, MRM2, FBXO24, VCX2, HAS1, ENY2, OR4M2, CASKIN1, MMP21, HTR1E, FCER1A, IGSF10, CHD5, KRTAP9-9, RPS6KC1, TRIB3, DGKI, CENPL, DACH2, MARCHF1,
CHST10, NDUFB5, PCSK9, KCNG3, KCNK15, DPM2, ID2, APOD, MKRN3, LYRM2, RABIF, PRAMEF10, LMAN2, DIRAS3, LDHAL6A, EME2, TARS2, PKNOX2, SHOX, KRTAP4-4, CACNA2D2, CNGA3, DCST1, LIPJ, FAM234B,
WDR87, CFC1, LRRTM3, TUBA8, PPM1B, ITGA2B, ACSBG1, PNMA5, PRRT3, MPL, SERHL, RS1, SLC16A6, TIMM17A, ULBP1, CHN2, BAIAP3, NRTN, NINJ2, GAA, COL28A1, CCDC87, PDLIM3, AQP7P2, EDARADD,
MRPL49, NPBWR2, CRYBB1, SFMBT2, CLK2P1, PPOX, ETV7, ZNF273, TSPYL2, ABCB9, PPFIA3, TMEM65, SLA2, GRIA1, VWA1, PALM, ZNF660, WNK2, TRAF1, KLHL14, ZBTB6, LCE3E, GAGE13, LAMC3, OR51G2,
ZNF599, NCAM1, SLC5A5, ZNF589, MAS1, APBB3, HPN, PTCHD1, KIR3DL1, MMP20, ENTPD2, RAB19, ATP1A3, SMPD3, SLC7A4, OR4C13, SPNS2, FRMPD3, DNAJA3, UNC45B, NANOGP8, NOTCH3, GPR119, POLR2G, NPC1L1,
EIF2B4, PRM2, S100A1, PTGIR, SPMAP2, PRMT8, ZNF281, TPPP3, GMPPA, BSX, LYRM7, OR10A3, IL3RA, NFASC, ITGAE, FIZ1, DNAH17, JPH3, TOMM70, ABCC8, MICALL2, PHACTR1, OR51A4, VWCE, OPN5,
TBL1Y, CABP2, LCT, LRRC27, ZFPM1, DCLK3, CEACAM16, PLEKHH3, ISOC2, DMRTC2, TOX2, MAN1C1, KATNAL2, PARS2, LCE1A, SEPTIN5, OR8U1, PROK1, FAM91A1, NMS, IFI6, LRTM2, FCRL1, TAL1, OR2L2,
CTNNBIP1, BRSK2, TMEM138, COX6C, HAMP, AZU1, FREM1, SOCS7, CD74, RNF150, POMZP3, GARIN4, PLCXD1, CHST7, BPY2, CCDC74B, ZNF691, FBXL22, PYY, ANKRD30B, OR2A5, RGMB, SGIP1, CNTFR, SARDH,
MYO16, NSUN5, PSTPIP1, TGIF2LX, CCDC136, HBM, CRISPLD1, LCE2A, SPINK9, KRTAP5-7, KIF1B, NHERF4, MCF2L, VAPB, PCDH11X, NBPF6, HSPE1, ATP5F1E, BARX1, FOXL2, OR2T1, OR5L2, NDUFA5, PRR12, WBP2NL,
CIAO2A, ADCY4, NKX2-6, FER1L6, ZBTB11, HOXD1, MASP2, IQCC, LSM5, PCDHA7, FBN3, ITGA9, RBMY1A1, ZNF593, IGHG3, PDZRN3, DOK5, FAM124A, CRHR2, CNIH4, SCAMP5, ENSA, PRKD1, STYXL2, STX16,
JAKMIP1, GRIN3B, OR4F6, RPL22, IFNA8, MSTN, PLA2G4B, TCFL5, NIBAN3, ALOX15, TAS2R8, ZFP2, DHDH, OR52K1, DNM1, WNT3, OR1L8, PSMA7, CLIP3, E2F6, PPP1R12B, DRD1, ACHE, MATN4, AQP6,
UGT2B7, GLI4, SLITRK4, TMCO2, TIMM8A, ACVR1C, HSP90AB4P, WIZ, YBX2, DEDD, CFHR4, LEF1, CYP11B2, TAF11, IRF8, LIMD2, CNTNAP4, TSPAN5, OR4F4, CCL19, APBA1, RAI2, OR52W1, CLCN2, OR2T5,
VENTXP7, SLC1A4, OR51B5, SPATC1, HLTF, NDUFB1, NDUFA6, EEIG2, CATSPER2, RAB41, SLC5A2, ANGPT2, CD300E, DNAJC19, AQP11, MRPL21, SSX7, OR6C6, ZNF439, BATF2, IL4I1, EN1, LGALS12, MARCKSL1, TCF7L1,
CCDC85A, ADH1B, ADRA2C, CYP26C1, KRTAP5-9, DDX20, PRUNE1, KNDC1, NKX2-3, LGMN, FLG, CST4, PGBD2, OR6C70, CNTN2, DNAH14, AGBL4, SYT6, HES3, GNB1, ZNF124, POLG2, METTL27, PTCD2, ADAD1,
MDC1, SDK2, GAMT, SDC4P, PCDHA8, SNTG2, SLC1A5, CES3, POMC, DGKK, NBPF4, SYT3, VASH2, CRX, LARGE1, GPHRB, ALOX12, GRID2, PODN, TFR2, OR4K13, YY1AP1, GPC5, ZNF560, MEX3B,
GPR152, TFF2, TMEM80, PPP1R1A, ANKRD24, SYT7, CSPG5, ALAS1, ACSL6, SIPA1L3, ZNF442, MSH4, DACT2, PLA2G12A, GUCY2C, VCX, GK2, PPP1R14D, DENND4B, ADGRB2, POPDC2, DDX46, MRPS30, SLC9A1, WDR24,
SLC35F1, PACSIN1, FMO4, OR11G2, RGS21, TCTA, LEFTY2, PYGO2, GFAP, GFRA4, P2RX2, SYNPO2L, ACTA1, SEPTIN12, PCBP3, GSG1L, GNG4, FASTK, IER5L, GDF2, SUSD5, WBP1, USP42, HAAO, TCAP,
GRTP1, PDE4C, BTF3L4, GGPS1, LTA, MCEE, EXOSC10, SP4, DNASE1L3, GIMAP1, IGLV2-11, UHMK1, IL16, ZNF18, PPAT, UGT2B17, KRTAP12-1, TAL2, ENPP4, DEFT1P, ACBD6, RTL3, MAGEA6, BGLAP, NCF1C,
HSPA6, TMED9, KRTAP4-12, MAP6, SPCS2, SYPL2, USF1, OSGIN1, OR4C3, NDUFB9, USP21, PSMD4, AMBP, DACT3, KRT74, KLK15, GGCX, LHCGR, WSCD1, DNMT3B, RFC4, HK2, POP4, SPTBN5, GSC,
CIC, ADGRG3, LMX1A, TRPC2, STARD5, WDR26, HRC, CLDN15, VN1R2, DPF2, CLDN6, CPEB1, MPP2, PCDH10, SEL1L2, FBXO41, PLB1, RHPN1, SCN2A, TMEM35A, ATOX1, NKD2, PGGHG, SPATA4, OR10J1,
COL1A2, BATF, CCDC81, FMR1NB, DDX41, PCDH20, HS6ST1, UTY, HACD4, NCBP2L, MX2, ENOPH1, GDAP1L1, ENPP1, ENPP5, NDOR1, GDF1, AGRP, TNFRSF8, OR13C4, CHAC1, RASD1, CYP46A1, FOXE3, DTL,
NIBAN1, PAPPA2, COL9A2, KBTBD7, SIM1, TSPAN7, INTS7, CEACAM3, ZNF709, KIAA1958, KCNH6, FOXD4L1, EFNA4, HSP90AB6P, MED7, IGKV1D-42, PUSL1, SCN5A, MMEL1, RAMP1, SYT4, CD163, JMJD4, CAMK2A, EXOSC4,
RNF157, CYP2A6, USP39, ATG16L2, XKRYP7, LONRF2, ANKRD33, OR7E19P, MBOAT4, HSD17B6, RNASE9, ZNRD2, FMO2, ZNF467, SNRPD2, LILRB5, PLTP, ALKBH1, FSTL5, CA14, WFDC5, MAGEH1, GPATCH4, CLDND2, MRPS18C,
TMEM14A, OR1J2, ZNF444, DCDC2, ALPK3, SH2D5, HSD3B1, AMHR2, COXFA4, NOXA1, PLAGL2, ASPHD1, SLC7A9, TBX18, REG1A, IL38, DUX4, HABP2, SDS, ZWINT, PSMA2, TNNC2, GPR137C, B3GNT1, PNLIPRP2,
KCNC1, SKIC8, SNN, KCTD15, MRPL53, KCNS2, MORC4, CAMK2B, ACSM2B, GPR162, VMA22, DPY19L2, SIGLEC7, ZNF429, LACRT, OPRL1, INSL3, SEPTIN14, STAB1, SLC26A8, KIAA1614, CYCS, PF4, RAB3A, DDT,
CAPS, RNF14, DUSP9, PRAMEF6, GPR6, DYNLT2, ZFHX3, PSAPL1, YTHDF2, SERPING1, CHST2, FMN2, KCNN2, ZNG1B, SIGLEC10, HAP1, DNAJC12, OR4F15, GON4L, ASTN2, STRA13, PCDHA5, HOXA13, OR5L1, WDR38,
MRGPRF, FRMD1, FIGLA, FRMD7, DNAH12, AP3B2, COL1A1, OR7E125P, PRPF3, CUL3, PRH1, ZNF331, DLX4, AQP7, LRRC10, BET1, VCX3B, NFAM1, MMP27, ST8SIA3, MAP6D1, COQ9, CPO, GABRA1, CDKL4,
RGS13, NEO1, SPACA5B, CRTAC1, ZFP3, LDHD, CDH18, CSN1S1, CDH8, AMH, TLN2, LCE2D, TCF15, TAF3, PRAMEF11, CACNA1H, ADAM22, LNX1, GLRX2, PGC, ISX, ITGAD, ZNF473, VKORC1, COL19A1,
ZMPSTE24, SAFB2, ODAD4, SLC15A1, XKR7, ZNF711, CARTPT, SOX8, GRAP2, ADAM11, ATP8A2, TNFRSF25, CAMK1D, FAM131A, CBS, SLC5A6, FAM3D, KRTAP21-2, CDAN1, ONECUT2, SPIN2B, STAG3, MAGEB2, NEXMIF, MIB2,
GRIK5, EN2, NRXN2, LAGE3, KRT8P12, ZNF598, SLC5A10, ZNF527, WDR62, HDAC3, CDX4, STK32C, RAPSN, RSBN1L, UBIAD1, JPH4, DMRT1, ABCC11, DDC, UQCRH, ONECUT1, MED29, CBLL2, RAB24, CAPN12,
ZNF334, PHTF2, STXBP6, MSI1, HBG2, GIMAP2, ARR3, UPF1, TPPP2, ATP23, SRPK2, XIRP2, L2HGDH, GTF2H2, ITIH4, COPB2, ACSM2A, NEFL, RPL26L1, SIGLEC8, ZNF341, PSD, LCE1B, HTR6, ZIC1,
RCAN1, ZNF184, PTGIS, SYNGR2, COL5A1, TSNAX, SLC1A7, CCR1, FOXD1, IL2RB, APOE, OR5J2, OR52B2, SFRP2, DIRAS1, CNIH3, STMN2, TSSK6, IFNK, PSMC4, PRSS27, CHRNA4, POLR2D, ATXN7L1, SCUBE3,
SAR1B, OR6B3, SAG, SLCO6A1, TPRX1, CGREF1, TBL2, ZNF787, GRINA, RALGPS1, SPNS3, TAF1C, PRDM7, PPP3R2, NT5M, VASH1, GSTA4, FZD10, CCDC13, SSR4, UCP2, CCL7, COL6A2, SNRPD3, ZRANB2,
KLK12, ZNF576, SAGE1, LY6G5C, SLC6A12, RBMY2BP, CCDC3, L3MBTL4, OR2G2, TRAPPC6A, ATP6V0E2, ZNF138, COX7A2, OTUD7A, MAGEB3, HESX1, TXNDC12, CMTM8, FLAD1, GREM1, GFM1, TLX2, DBF4, AUTS2, ING1,
RASL10B, LYPLAL1, TNFSF11, PPFIBP2, RBPMS2, CNBD1, GBX2, SPRY1, GSTA5, CPSF4, DDR2, CHST12, TATDN1, RNF40, CDY1, RNASET2, ZYG11A, ZNF233, EMILIN1, LCE1C, AGBL1, SAFB, OR2T6, LY6H, FGFR2,
SPIRE2, SCN2B, SYT11, HSD17B3, ANKRD31, PDPN, CMA1, DHRS2, KRTAP21-1, EPHA8, DSCAML1, DRC3, RAMP2, SHD, SUCLG1, SGCG, PDE2A, OLFM2, PKP4, ZNF689, GEMIN6, PSG11, TTYH2, AMT, MACROD2,
CHKA, REM2, TSPAN11, PSG8, GNAT3, TAF7L, PIF1, CYCSP52, AFMID, CABP1, SPTBN4, ZNF486, ADAMTS10, APOL4, BASP1, GPS1, ELSPBP1, HDGFL1, SLC25A35, EEF1A2, TCERG1L, GSTM1, ZNF135, ZNF784, RAB6B,
CHST5, FGF18, SLC24A5, CYP3A5, GPR150, ADAMTS1, FAM27C, NAT14, SLC39A1, RUSC1, EPDR1, TMCO1, WFDC10A, USP20, NPPC, ACP1, CILP2, SUSD4, AMDHD2, CA4, CA6, FAM24A, ALDH7A1, EXO1, OBP2B,
LRRC7, IGFL4, ABHD11, NRG2, FSHB, TMCO4, IGLV2-8, NACAD, KCNQ1, CD244, NIF3L1, ARID4B, KLHL6, MED25, TUSC2, MAGEA9, IGFBP2, FAM90A1, CAPZB, LMOD3, LRGUK, NUDT16, KRTAP1-5, OR52E2, GRIK4,
SAMD13, MTF2, CERKL, JCAD, RUFY4, CCT3, FANCM, CHRM2, SLC30A6, GSTM3, GPR149, PACRG, SRA1, UBE2Q1, PPIL6, MAPT, ZFPM2, EFNA2, BOLA3, TMCC2, APLP1, MED12L, GALNT14, OMA1, IFNA16,
FBXO28, RHOU, ATP1B2, GNRH2, GSTM5, KEL, SSBP4, GPR15, TFF1, RGS16, FBRS, FMO1, TAF9B, FAM78A, TOX, IMPG1, OR7E85P, SOAT2, FOLH1, SLC47A1, SUOX, PER3, METTL2B, TARDBP, CEBPE,
TRIM46, IKBKG, LYPD5, MYL3, KAZALD1, TBCC, COX6A1, IGHG1, DPYSL5, SLC47A2, NLGN4Y, HS3ST5, DLEU7, NUDT3, EBF3, BTNL3, CAP2, SLC12A7, HGD, ABCF3, RAD54B, EPOR, UROC1, NUDT8, TSNAXIP1,
TINAG, PLCH1, ZNF419, ABHD12, GAPDHS, RIOK2, KCNJ4, SLC19A3, BTG4, FSD1, ADGRA2, CSN3, MYO15A, HORMAD1, PGRMC1, FBXL15, SH3BP1, FOXP3, LHX2, SLC2A4RG, CDC73, SLC25A19, HLA-DQA1, ANGEL1, AKR1C8,
CDKN1C, ABLIM2, GNRHR2, ZNF69, TOX3, UBE2O, KLHL8, OR10G7, CANX, ZNF680, SLC5A12, GLP1R, ELMO2, HTR1A, TDRD6, VAMP1, OR4Q3, TPSAB1, MAT2A, ZSCAN18, PATZ1, CSTF1, BRSK1, DOK1, DNAI1,
CD1A, GPR22, DLX2, MERTK, PCDHB15, ARSG, NOCT, RFLNA, MMP11, ARL16, MAGI2, IQSEC1, COL5A3, ELMO1, FOXA2, SMARCD3, SCN8A, TYRL, TIGD3, ATP6V0B, SEC16A, BSND, CCN6, NBEA, PRPS1,
ZNF92, RFC2, RYR1, IL18BP, CDH26, LPA, HHAT, APOA2, SMCP, TRGV11, PLGLB1, ROPN1B, TRPC7, GRPEL2, RASIP1, ATP2B3, SLC6A10P, ZNRF3, ZNF793, KIAA2013, B4GALT3, DCXR, ZNF7, VWA2, TRIM71,
ARID3B, YIF1A, MRPL2, AANAT, OR51T1, CALHM6, KCNK16, HUNK, ZNF682, DPY19L2P1, PRODH, ZC3H12B, GFPT1, BBS4, ABCA3, MTX3, FN3K, FOXP4, ZNF398, DPH3, FKRP, RNF139, TCOF1, OR6F1, ZCCHC17,
DAD1, CYP21A2, PGLYRP3, RBM11, TENT5C, LRRN1, CIAO1, ARL8B, NPAS4, DAAM2, PSMB5, NTSR1, RCSD1, ZBTB2, KCNH5, CCIN, ULK3, CALCA, BNIP1, ATP6V1C1, GZMB, SIGLEC9, UNC5D, DMRT2, NODAL,
FOXB2, SGCA, UBQLN4, SSBP3, OR2Y1, L3MBTL2, TAFA4, CISH, PHPT1, SLAIN1, FLT3LG, GATA1, RP9, HAPLN2, CRLF1, TRIM17, ANK1, PAX1, PRAM1, PASK, FUT1, NDUFS2, CD3G, ESRRG, ALAS2,
COL6A1, HYI, MDH1, GAGE12C, RFX5, SCARF2, RFPL3, ZNF74, ZNF12, ZBED3, ZNF182, FGD5, SLC4A8, OR8I2, BTNL9, SERPINA4, MESP1, CDKN2A, FEV, PPP1R16A, COX19, MIXL1, BRPF3, NRSN1, ADNP,
SLC25A41, YY1, RNF113A, TUBG2, RBM22, ZNF517, HBA1, C2, NECTIN1, MRGPRE, BCAM, NANOS1, IL22RA2, NT5C1A, MARK1, TIMM10, GPT, AKAP6, DLX1, GABRQ, RPUSD3, BANP, LDLRAD2, NRF1, ERP29,
CH25H, MPV17L, DNAH6, LYVE1, KRT19, RNF133, LIN37, POLR2J, IPO9, PGA3, DTNBP1, IKZF3, SERPINB13, SOX6, SS18L2, TPM3, DPRX, SEMA3D, OTUD6B, SULT6B1, RASA4, THEM5, KCNA1, TACR3, SRM,
KCNQ2, GATA2, CLSTN2, ZBTB35, MUC4, NTNG2, NFS1, H1-7, ZNF584, GPR88, PCOLCE, LGI2, SIX5, APBA2, PHLDB3, TM4SF18, ANKRD30A, PLPP7, SLC1A2, SPATA17, SDK1, RBM18, LUC7L, SELL, VPREB1,
SEC24A, SNTB1, CX3CL1, LAG3, TTTY9A, PVRIG, DERL3, FLT1, BCL2L12, DOCK11, BARX2, SGCZ, SAE1, KRTAP13-4, HAVCR2, MLN, MAX, TRIM45, RAP1GAP, MARCHF4, PRR4, SLC10A4, PCDHB1, LIM2, ORAI2,
ZNF347, DNMT3A, ZBTB12, RENBP, PHKG2, ZNF195, OR2T33, NRL, F5, ALDH1L1, KRABD3, EGLN3, SCRT2, DQX1, MCCC2, ANKMY1, COBL, PHGDH, GNA12, GOLGA8G, HEYL, PCNP, SDC2, DMRT3, COL11A1,
CCL17, FAM110B, ZFPL1, BCAP31, OR4F3, DUSP19, DENND1C, CADM2, TTC16, OLIG1, BCL9, TMEM160, SLC25A2, IL11RA, ASH1L, HSF2, ADCK1, IRS4, HCRT, GLDN, AQP4, AQP5, FGF10, PARD6A, OR10Z1,
PFKFB3, PNN, PFDN2, TMEM108, ST8SIA5, EAF1, VPS72, DHX58, SFTPA1, DHFR2, TACR2, ATP2A3, HTR3A, TSPY2, UCN, KIF5C, HCRTR2, ENTPD3, GPR174, TFDP3, CSAD, OR2T2, PDE4A, GPC4, SNRPC,
DFFA, LRRC3B, ZNF57, TAS2R9, CLEC6A, HS2ST1, LENEP, FGF19, ALDOA, SLC6A8, CFP, CABP7, IGLV5-48, ZNF623, SRPK3, ZNF672, GPR158, INHBE, LYSMD1, IQCN, ZNF658B, GPD1L, ZNG1C, RTP2, SIGLEC1,
SLC25A45, RFPL1, TFEC, ZNF414, PLEKHH1, TUBA3E, AQP12A, NUDT16L1, KLHL13, LSAMP, GLI1, TRIM41, RPL32P3, TTC9B, LIN52, SERPINB9, WFDC10B, MAGEC1, COX8A, SPATA3, IGSF9B, GUCA1A, ADAM23, ATXN3L, DLK1,
RAD51C, GRID1, HOXC12, GDPD4, TTC24, TMC3, ARF1, SLC10A5, NOXO1, ZNF263, H2AZ1, EFHD1, IGHD, STOX1, MED22, ZNF101, NDUFA8, ABCB1, HGFAC, HSPB2, DDAH1, KLHDC8A, ZNF454, SYDE2, AGTR1,
PRAMEF7, LCN10, CAPZA2, MAST3, FXR1, NINJ1, SLC25A22, CLIC6, SEC13, DSCR10, SCT, ARNT, PRRX2, TMEM120B, MFAP2, SNAPC4, PDCL3, CSAG4, GALK1, EYA1, SLC16A10, MTBP, MUC13, NLRC4, RNF181,
PRLR, PPP3R1, SURF1, USP49, DLGAP1, TNNI1, RIDA, DDX18, TM2D3, TFPT, LMO1, ZNF146, BEX4, NR5A2, PLEKHA8, MSH2, OR2S2, SLC2A10, WDR75, U2AF1, TMEM270, CASQ2, EBF2, PLA2G2A, FAIM2,
EME1, HSFX1, DLX5, H2BC12L, CCDC51, CYP11A1, EHMT1, SEPTIN3, TRNT1, BANK1, FAF1, ZFP28, MRAP, TGM7, SFI1, SMR3A, PLEKHB2, MPP7, GFI1B, SNCA, KRT33A, OR2T35, CXCR4, FERD3L, FBXW11,
HEPHL1, ATP8B2, ZNF804A, SMO, P2RY8, CLEC10A, ZNF662, NELL2, IQSEC2, F10, RGS19, ZNF417, RUNX3, DLEC1, TMEM38B, FIBCD1, SEMA5B, NRXN3, SPSB2, TSGA10IP, SENP7, SOD3, NKX3-2, SLC38A6, BRF2,
ADD2, GADL1, CLP1, OR13H1, SNRPA1, OLFML3, FAM86B1, DLX6, LRRC20, IGHMBP2, TGIF2LY, LYL1, CDK5, FGF12, PRKAG3, NXN, EIF4EBP3, MRPL3, BDKRB2, LTK, PHF7, YTHDF3, POP7, ABCG8, NICN1,
CDYL2, SMR3B, ST20, ZFR, RINT1, CNOT3, GPR143, RORA, GTF2H5, GPSM3, CEP72, ARL5B, DPM1, MAPK11, KCNQ4, ADAM20, BNIP3, HIBCH, SSX2IP, ADAMTS8, OR7E91P, UQCRFS1, OR4M1, CELP, LY6G5B,
PSENEN, ZNF418, KRABD2, CCNK, CBX8, SLC25A4, SETDB1, CDK5R2, PAQR9, ANAPC5, RPL3L, GGT2P, CNTNAP2, LRRC30, BICRA, PPP1R14A, MB, LAPTM4B, CKS1B, SAMD1, ATXN7L2, NPNT, FKBP4, KRTAP12-2, TMEM141,
RDH16, HLA-DRB5, ASGR2, OSGEP, SPAG17, EFCAB3, GSTM2, PEX1, FGFBP3, CHGB, ADSS1, TERF1, JAM3, PCGF6, LRATD1, TBCCD1, WNT11, CXCL10, FGR, BSN, SOX2, ZNF492, CCL27, PLCL2, EPRS1,
MYOT, NPY2R, SHANK2, TCEA3, ACP4, HSF1, DHRS13, OR5A1, LMOD1, OLFML2A, MTNR1A, XCL1, RNF151, SLC25A29, SYVN1, CHRM1, CYP2J2, MYOM2, WT1, MIX23, LCE4A, XYLT1, ACADM, SCGB1D2, CNIH2,
HS6ST3, PPP1R1B, SCGN, ADAMTS3, RIMS4, TFPI2, CSF2RB, FH, LDHC, ZNF620, SYNJ1, PALMD, SLC9A3, HBZ, CEND1, ROM1, ADCY5, TM7SF2, ZHX1, ADIPOR1, CSDC2, HMGCS2, TNFRSF18, MAPK10, ZSCAN10,
KRTAP19-4, TTC13, ACSM1, INA, PFKFB4, ADAMTS12, ZFHX4, SLC13A2, RXFP4, LRRC56, GNB1L, SDHD, TNFSF15, DLL4, GDF10, TMED4, AMOT, TAGLN, CSNK1A1L, RAD23B, PSG9, RAD1, UBC, KHK, DUOX2,
USP2, TTC4, DOK7, ADAR, TMT1B, USP19, ZNF449, CDKN1B, TFB2M, GPR37, PGR, IGLV2-23, LIPT1, ZNF335, PDE11A, FAT2, ADCY1, DHH, ZNF628, MAGEA12, FOXD4, OR4K5, CYP2E1, PRKN, AURKC,
CREB3L1, DISP1, SYCP2L, ZMYND12, DTNA, SAC3D1, ZNF346, CITED1, INSC, CHRM5, ASB16, B4GALT7, CCT6A, TNNI3, GPR63, SNRPG, UCHL1, HMGN1, CCDC88B, FAM133B, FGD3, SLC22A2, JAM2, CAMK4, OR51F2,
SPAG6, KIF21B, LIN28B, PVALB, GET1, SERPINF1, IGFBPL1, ZNF541, POM121, IAPP, DERL1, ROBO2, POU2AF1, MXRA5, POLR2C, RPE, ENO3, TEDDM1, HEXD, KCNK12, TSSK3, MRTO4, TBPL2, XCR1, GMPS,
STX19, KCNJ11, CD164, RND1, ZNF234, CMTM5, UGT1A1, RBM33, EGF, FMO5, THUMPD2, CXCL12, SLC15A2, PCDHA1, AGR3, BRD4, IQGAP2, DOK6, L1CAM, MRPL47, ENPP3, HS3ST4, IMP4, SLC24A3, SLC1A6,
NCF4, ADAMTS5, CMYA5, MARCHF10, FGF13, PILRB, NAIP, SUSD3, CYP4Z1, TNS1, BMP7, DACT1, MAGEA3, AGBL2, CHRNA1, ABCG1, ITFG2, MRGPRX2, CTNND2, SCN1B, ATP10A, HLF, ZNF420, PRAME, PRAF2,
POFUT2, GOLPH3, GNAT1, CBX2, GHR, ASRGL1, ARHGEF6, GPNMB, INHBB, TRPV6, TDO2, VLDLR, ZNF177, SARM1, PRTN3, CACNG4, IGFBP5, OR56B4, NAP1L2, EYA4, CCL14, CACNA1D, ALDH2, ZNF213, ADORA1,
PKP1, LCE2B, PIGU, VEPH1, CPNE4, CNTN1, ANOS1, LIPF, IDUA, MAP1A, ZNF610, TIMP4, OR4K15, ZMAT1, CLDN3, CPT2, TDRD5, ELAPOR1, RCAN2, HPX, FREM2, SLC40A1, NLRP2, TMPRSS2, ZNF788P,
MSMB, GSTT1, MUCL1

Gene set: MCF10F
Normal breast epithelial cell line. (BRENDA Tissue and Enzyme Source Ontology, BTO_0003900)
